# KEGG_MEDICUS_REFERENCE_INTEGRIN_ALPHAVBETA5_SIGNALING

Organism: Homo sapiens
Source: MSigDB 2026.2.Hs, KEGG MEDICUS pathways

Pathway Definition from KEGG: (VTN,BSP,OPN,LAP) -> ITGAV+ITGB5 -> (Adaptor,FAK,Src). Integrin alphaVbeta5 signaling. Pathway ID: N01984. Pathway type: Reference. Pathway class: nt06548 Integrin signaling.

Members (24):
ACTN1, ACTN4, FERMT1, FERMT2, FERMT3, FLNA, FLNB, IBSP, ITGAV, ITGB5, LIMS1, LIMS2, PARVA, PARVB, PARVG, PTK2, PXN, SPP1, SRC, TGFB1, TLN1, TLN2, VCL, VTN

Exact source: N01984
